# Familial GPIHBP1 deficiency

Organism: Homo sapiens
Source: Orphanet rare diseases and associated genes

Associated genes (1):
- GPIHBP1 (glycosylphosphatidylinositol anchored high density lipoprotein binding protein 1): disease-causing germline mutation(s), PMID:25732519 PMID:29980054

Identifier: ORPHA:535458
Parent terms: is a Familial chylomicronemia syndrome
